Callinectes sapidus: curated Gene Ontology annotations
Source: UniProt-GOA
Evidence codes: ISS sequence or structural similarity

arginine kinase activity (molecular function, GO:0004054)
- Q9NH49 (Arginine kinase): enables, ISS
